GO0016574 histone ubiquitination
Mus musculus, miEAA, miRWalk GO mature

microRNAs (10):
- mmu-miR-15a-5p
- mmu-miR-200b-3p
- mmu-miR-425-5p
- mmu-miR-9-5p
- mmu-miR-362-5p
- mmu-miR-26a-5p
- mmu-miR-7b-5p
- mmu-let-7b-5p
- mmu-miR-149-5p
- mmu-miR-181a-5p
